Hypophosphatemic rickets
Homo sapiens, Human Phenotype Ontology gene annotations

Identifier: HP:0004912
Parent terms: is a Rickets

Genes with this phenotype in their diseases (25):
- ENPP1 (ectonucleotide pyrophosphatase/phosphodiesterase 1): Autosomal recessive hypophosphatemic rickets (ORPHA:289176, obligate); Generalized arterial calcification of infancy (ORPHA:51608, frequent); arterial calcification, generalized, of infancy, 1 (OMIM:208000, occasional); 1 more
- CTNS (cystinosin, lysosomal cystine transporter): nephropathic cystinosis (OMIM:219800, 2/3)
- NDUFAF6 (NADH:ubiquinone oxidoreductase complex assembly factor 6): Fanconi renotubular syndrome 5 (OMIM:618913, 19/19); Primary Fanconi renotubular syndrome (ORPHA:3337, frequent)
- KRAS (KRas proto-oncogene, GTPase): linear nevus sebaceous syndrome (OMIM:163200)
- HRAS (HRas proto-oncogene, GTPase): linear nevus sebaceous syndrome (OMIM:163200); Phakomatosis pigmentokeratotica (ORPHA:2874, occasional)
- BRAF (B-Raf proto-oncogene, serine/threonine kinase): Large/giant congenital melanocytic nevus (ORPHA:626, very rare)
- ABCC6 (ATP binding cassette subfamily C member 6): arterial calcification, generalized, of infancy, 2 (OMIM:614473, occasional); Generalized arterial calcification of infancy (ORPHA:51608, frequent); arterial calcification, generalized, of infancy, 1 (OMIM:208000, occasional)
- CLCN5 (Cl-/H+ antiporter 5): X-linked recessive hypophosphatemic rickets (OMIM:300554)
- FAH (fumarylacetoacetate hydrolase): tyrosinemia type I (OMIM:276700)
- SLC34A1 (solute carrier family 34 member 1): Hereditary hypophosphatemic rickets with hypercalciuria (ORPHA:157215, very frequent); Primary Fanconi renotubular syndrome (ORPHA:3337, frequent)
- STAT6 (signal transducer and activator of transcription 6): Solitary fibrous tumor (ORPHA:2126, very rare)
- POLRMT (RNA polymerase mitochondrial): combined oxidative phosphorylation deficiency 55 (OMIM:619743, 1/8)
- SLC34A3 (solute carrier family 34 member 3): Hereditary hypophosphatemic rickets with hypercalciuria (ORPHA:157215, very frequent); hereditary hypophosphatemic rickets with hypercalciuria (OMIM:241530, 7/7)
- HNF4A (hepatocyte nuclear factor 4 alpha): Congenital hyperinsulinism due to HNF4A deficiency (ORPHA:263455, frequent)
- NRAS (NRAS proto-oncogene, GTPase): Large/giant congenital melanocytic nevus (ORPHA:626, very rare); linear nevus sebaceous syndrome (OMIM:163200)
- ALK (ALK receptor tyrosine kinase): Large/giant congenital melanocytic nevus (ORPHA:626, very rare)
- ZEB2 (zinc finger E-box binding homeobox 2): Large/giant congenital melanocytic nevus (ORPHA:626, very rare)
- FGF23 (fibroblast growth factor 23): autosomal dominant hypophosphatemic rickets (OMIM:193100)
- EHHADH (enoyl-CoA hydratase and 3-hydroxyacyl CoA dehydrogenase): Primary Fanconi renotubular syndrome (ORPHA:3337, frequent)
- RAF1 (Raf-1 proto-oncogene, serine/threonine kinase): Large/giant congenital melanocytic nevus (ORPHA:626, very rare)
- NAB2 (NGFI-A binding protein 2): Solitary fibrous tumor (ORPHA:2126, very rare)
- GATM (glycine amidinotransferase): Primary Fanconi renotubular syndrome (ORPHA:3337, frequent)
- PHEX (phosphate regulating endopeptidase X-linked): X-linked dominant hypophosphatemic rickets (OMIM:307800, 1/1)
- DMP1 (dentin matrix acidic phosphoprotein 1): hypophosphatemic rickets, autosomal recessive, 1 (OMIM:241520); Autosomal recessive hypophosphatemic rickets (ORPHA:289176, obligate)
- SOX5 (SRY-box transcription factor 5): Large/giant congenital melanocytic nevus (ORPHA:626, very rare)
